# negative

Organism: Homo sapiens
Source: Harmonizome dataset GeneRIF Biological Term Annotations
Set type: biological term
Association: gene-biological term associations from literature-supported statements describing functions of genes
Measurement: association by literature curation

Genes (2017):
NIPA1, KRT20, CXCL12, MFN2, LAMP1, TRPC6, HLA-DQB1, CARD11, VEGFD, LCT, DCLRE1C, IFNL3, KRT6A, RELA, ERCC3, ARF6, MIR200A, SMAD1, IL17A, TRAF4, PHF21A, LMX1B, PTHLH, ATN1, NMI,
CCNB1, LMO2, MIR146B, UNC5A, PRDX5, SOD2, H2AX, MAP3K1, UCN, NDN, TAB2, PRKCH, SFTPD, ECE1, TCEAL7, CEACAM5, CEACAM3, PON1, AGTR1, SDC1, RARRES2, LTB4R2, HOXA9, DNAJC3, CYP11A1,
HIF1A, CD14, ILK, DR1, COL17A1, HTR2A, NEDD4, MIR383, DDIT3, PLIN1, HTRA2, DCX, VCAN, CHMP4A, DUSP22, MIR146A, HRH3, GORASP1, ARTN, LEP, INSR, MIR219A1, PTGER1, MUC2, PIAS3,
MIR185, SMAD4, DAO, TLR3, ADORA2A, CRKL, EFNA5, TAF3, ADAM12, FGF1, GAK, TET2, ARIH2, BRIP1, C3, EPHA5, IFT54, ARF1, ONECUT1, SLAMF1, PDGFC, SLC30A8, SLIT3, CRYAB, SLITRK1,
FBXW7, PLAT, ITGB4, RUVBL1, VRK2, GAB2, CEBPB, IFIT3, TNFSF15, SLIT2, BRAF, MAP4K1, NF2, FCER1G, SIAH1, MUC7, HOXB2, CFB, TMBIM6, CSNK2B, MIR142, KIF2C, MARCKS, RPS6KA5, GHR,
CSN2, KIF5B, EML4, NBL1, RAI1, ANKRD1, CDKN1A, EIF4E, CD9, HAVCR2, LAIR1, CD82, BTRC, ASB3, TRPM6, ITSN1, PRSS2, DOK1, GRB2, RYR3, CSF2, SNCA, NGF, STRC, NCSTN,
CDK9, FLT1, PPP2R5E, ACAT2, MSR1, CSNK1E, JAG1, CAVIN1, HUWE1, AURKAIP1, MIR98, CD274, XIAP, MSRA, PRKDC, CDC25A, API5, RAB6C, PIDD1, CBLC, CDT1, L1CAM, IRAK4, LYN, TRIM27,
COL1A1, MIR374A, COBLL1, AMOTL1, KDM1A, NOLC1, KHDRBS1, MMP7, NR1H3, MYH9, OXT, DOK4, MIR30B, PPRC1, CCND1, AICDA, ZBTB25, EIF4EBP1, TGFB1, HTR3A, NPHP4, GRHL2, TFRC, HLA-DQA1, GDF15,
SGTA, EZH2, IKZF1, MIR124-2, TMC6, DAB2, SIGLEC9, BRCA2, HESX1, ABCB1, HFE, PRAME, CD151, PSD, MIR155, GCSAM, TIMP3, DLC1, MIR126, SOCS2, ACD, HSPA8, SIRT1, CLDN1, AKAP5,
XBP1, AIP, GPC1, NFAT5, CXCL10, MAP2K1, ZNF418, ICOSLG, RGN, PTH, UGCG, NR5A2, HOMER2, PELI3, TNFRSF8, CD3E, VDR, HTATIP2, SLC10A1, IDE, SLC4A1, GPR65, ITLN1, RECK, SHBG,
BSG, FLII, RPS6KB1, LILRA4, NELFE, CD276, PAG1, NCDN, GADD45G, CD70, GIT1, WNK4, CDK6, PTGFR, MSTN, DRD5, RPL11, JAK2, WRAP53, NR0B2, PPP3R2, CDX2, PAX3, TERF1, DAXX,
MIR149, XRCC6, EGR1, SLC6A4, TNNT2, UBE3A, SPAG5, NAB2, HIF3A, AVP, CNR2, FSHB, TP73, MTOR, AR, IRF3, KIF20A, HAVCR1, BCL2, DUSP14, CDKN2D, CKMT1B, SS18, USP44, FOSB,
RCAN1, TCL1A, SFRP4, RELN, NR2F2, MAPK14, AKAP10, GPSM1, NHERF1, FH, CAV1, RARB, EPHA10, CACNA1C, TRPV1, TNFRSF10A, MAML2, KIR3DL2, INHA, XPO1, ZEB1, SMAD3, C4B, BACE1, CHAT,
STAT4, KCNH2, FGF19, KITLG, MIR222, XRCC1, CXCL8, UBTF, PTGDR2, MBD4, DMPK, SPRR2B, FOXM1, NRG1, NOS3, COPS5, BMP2, EFCAB6, DPAGT1, EGLN1, IKZF2, SP4, BAX, HCN2, MCAM,
HEY1, EMP1, MUC4, DNAJC7, CDKN2B, KCNQ4, VEGFC, ETV6, PPP2R2B, ARID5A, NGB, SKP2, MMP11, IGFBP3, PTBP1, BTNL2, MIRLET7A1, MC4R, GTF2IRD1, ANXA3, INS, NR1I3, NRIP1, RBM4, TRAF3,
HAMP, DUSP5, APC, AP2S1, SLC7A5, SLC16A1, MIR373, CYP17A1, COP1, GALR1, AKT1, HLA-DRA, RB1, CCND3, UBQLN2, FADS2, IDH1, PRKAB1, CALR, RAD51D, GRM1, CUX1, MTHFR, HEMGN, SLC1A3,
CCL14, DOCK3, CYP2C9, LGALS3BP, ATP7B, FRZB, YY1, REM2, LOXL1, SIK1, CD80, CDKN1C, REST, TFCP2L1, ATM, PRLR, RET, TGFB3, GNRHR, KLF6, TFG, TNFRSF6B, ADAMTS9, SEMA3A, ARHGEF2,
KIR2DS1, ADAMTS1, F2RL1, MIR365A, ADM, SAC3D1, SRSF2, MAP3K21, CD207, RASGRF2, CFTR, TNIP1, AMACR, TNFRSF1B, BMPR1A, BCL9, TPP2, MEF2A, KCNQ2, MIR504, NFATC2, NR4A2, BIRC5, CCND2, KCNA1,
IGFBP5, MSL1, TPTE2, NFE2L3, CSNK1A1, IREB2, USP9X, HSPA4, HBEGF, PTPA, GABRR1, PIP, UGDH, SDC2, EAF1, PAX5, IL1B, PTP4A3, PDPN, RIPK3, SLC10A2, FSHR, MIEF1, VASH1, MLH1,
COL6A1, PEBP1, DMD, DACH1, DSG2, DDHD2, TTR, TMPO, PNLIP, MIR196A2, NT5E, DSG3, IL25, LRRC4, DMAP1, ZSCAN18, PPP2R3A, TG, SRCIN1, USP2, PTTG1, OFD1, HOTAIR, PROM1, KAT2A,
EPHB4, CD28, KCNJ11, ALPL, APLN, CDH3, AMER1, SH2B3, CTNND1, RCHY1, SCN10A, LATS1, TFDP3, HLA-DPB1, HSPB1, CSNK2A1, MECP2, ROCK2, AMH, HCN4, NFKB1, GAD1, SLPI, ARRB1, SRPK1,
ERBB3, RHOH, MIR200C, DIABLO, MAP2K4, TLR4, HBA2, ABL2, CD209, PTGS2, CDC42BPA, SCARB2, OPA1, TNFSF13B, SIRT4, GTF2I, KDR, NRAS, TMEM245, ERN1, LRIG2, SALL2, RBPJ, TWIST1, AURKB,
OSBPL8, GBP1, PPARD, SRPK2, BORA, PDCD1LG2, CCN4, ITGAV, FASN, GAB1, EFNB2, PTPRF, EGR3, NR4A3, PRDX6, COPS6, TGFBR2, YWHAZ, CLU, FOXO4, PDGFRB, THRA, NHEJ1, NOS1, MYCN,
KCNE2, MTSS1, LILRB1, STX16, ITGB3, ANGPT1, EFEMP1, BRCA1, OPRM1, MET, USP26, MYB, PSEN1, MIER1, PCSK9, MITF, ADCY5, NOTCH2, SOX18, ELAVL1, PPP2R5C, TRIM28, CRH, ERBIN, PTPN9,
GLCE, ZFYVE9, MIR27A, KIT, MS4A2, CREM, SDHD, CIITA, USP20, AMOTL2, KMT2D, MCF2L, PTK2, APOE, MTMR4, RAPGEF1, FDFT1, IL21, LPCAT2, SIN3A, MAPK8, SYCP3, CTSL, PPP1R13L, SPN,
KLF4, GAL, GALR2, APOH, CASP8, NKX2-2, PTPRC, PRICKLE1, GRK5, PINX1, MACROH2A1, SYT1, ARHGEF6, SLC3A2, ZC3H12D, GP1BA, MST1, STAT3, S100P, RNF8, MIR1247, CR2, NCK1, SLC52A3, CBLL1,
AQP1, MIR374B, GPSM3, GMNN, MDM2, PNKD, MIR1236, HLA-B, PCBP1, CD1D, F11R, F8, TOMM40, SESN2, TUSC2, DES, PINK1, COL6A3, RUNX1, MUC16, MARCHF8, UHRF1, FLT3, ATF4, PRKCE,
ATP2B4, GCK, PRKAA1, MIR148A, USF1, ACAT1, XRCC3, SNAI1, MMP9, ELOVL4, AIRE, RAB5A, SLC30A2, ARID4B, CAV3, PTK6, CASR, CCNG1, CLEC12A, PCA3, SLC16A4, NELFA, NME1, PPARA, HLA-G,
PIP5KL1, NOXA1, SLA, ATF6, HSD11B1, FYN, TSC2, SIX1, SRSF7, CHRFAM7A, FOXP3, LRRC26, EIF4E2, IFNG, RAMP3, GRK2, SEC14L1, BEST1, CUL1, PRPH2, MIR141, IFNAR2, UTRN, NUPR1, NKX2-1,
CD200, ACAN, RFC1, PTPN6, BCL2L1, SLC6A2, SERPINE1, SUMO1, AFP, CD36, GATA4, DNMT3B, NCOR2, PRMT5, PML, TCF21, CASP10, BAG4, SYK, PRDM1, TARDBP, BAD, TMPRSS6, TNFSF11, ATAD3B,
NGFR, NOTCH4, SLC2A2, MAP1S, ELK3, NR1H4, MAGEC2, RGS2, SMARCB1, KIF4A, MAP3K7, PARP1, MAVS, CMTM8, BIRC2, CSTB, E2F1, CDK11B, MIR376C, MIR204, TNFSF13, MIR198, HSPD1, IL33R, GOPC,
PRDX1, BDKRB2, ADA, ACTA1, CYTH3, RNF41, SIRT2, LCK, CIP2A, IGKV@, IMPDH2, TOP2A, CUL4B, CBS, RAB7A, TNFRSF1A, TRAF6, MIR125B1, HRH4, GORASP2, TRIM5, STAT5B, ARRB2, SPINK1, UCMA,
SLC26A5, ETS2, S1PR1, IFNA2, PTPN2, TIMP2, SIVA1, PODN, ULK2, AKT2, AURKA, PIK3CA, GCM2, LEPR, NDRG1, PIK3CB, ACVRL1, FOXO3, PTPN11, ANGPT2, NELFCD, AIM2, ALOX12, ARHGEF10, ZNF197,
ZNF267, SPRED1, RBM38, SOX9, CREB1, UGT2B15, LOXL2, HIPK2, SLC6A3, MYOCD, DLG1, VWF, ALDH1A1, TNFRSF19, NRBP1, SULF1, MYBBP1A, NUP98, GNA11, LHCGR, ADRB2, MTAP, MIR330, PPARG, PAX8,
LMNA, SENP2, DBH, AXIN2, RAC1, TOPORS, MUC5B, IL4, SPI1, MIR124-1, FGA, CCL2, AGTR2, PTPRK, CDK5, GRB14, EHD1, MIR210, FGFR3, RIPK1, TNFAIP3, JUN, IL23A, GLS2, CDK11A,
CDH13, CDKL5, STAT5A, ABRAXAS1, ZMYND11, LRIG1, CYP1A1, TOM1L1, IRS1, PHEX, FSCN1, MGLL, CSF3R, FBLN5, SMURF2, EIF2AK2, APEX1, IL13, CD5, FN1, HNF1B, SLURP1, MRTFB, SERPINB10, SERPINF1,
HCAR3, MIR376A1, EEF1D, PTPN18, UCP3, MRTFA, DDR2, SPHK1, MCL1, SOX7, INPP5D, PTPN1, LTBP1, NLRC5, CD40, DKK3, PER2, HEXIM1, DROSHA, NR3C1, TRAFD1, BMPR2, IGF1R, MSH2, ZDHHC8,
BRMS1, STK38, SLC1A1, CXADR, SART3, PER3, PSCA, DPP4, GLI1, CXCL1, S100B, EIF2S1, UGT2B17, DNM1L, RASSF1, KAT2B, BAG3, BRD4, DIRAS3, LILRA3, FBN1, ID1, PTK2B, MYD88, TOP1,
TNFSF10, MIR101-1, MPL, IL17RD, MTMR14, ZBTB16, P4HA1, MIR17, SHH, DGKH, CKM, MAPT, KISS1R, HDAC6, HLA-DRB3, MIR143, KRT7, TLE5, SMAD2, CTTN, G6PD, ATF5, SOCS6, PRMT6, ARMCX1,
ARHGAP15, RANBP9, HTR1A, TRPM2, STRAP, FOLH1, DRD4, BCL2L11, TSG101, MST1R, LECT2, EGLN2, MIR93, GRM3, CSF1, TNFAIP6, CDKN2C, CD160, ADAM15, DGCR2, PMAIP1, LATS2, IKBKB, TP53BP2, TICAM1,
CCKBR, MIR1-1, CD99, LCN2, LGR5, PARK7, MIR10A, GZMB, MYC, FCAR, ECA1, SERPINE2, NR3C2, PDPK1, PRKCB, KLF11, GFAP, IFNL1, ABCC8, NR4A1, HSD11B2, LBP, NQO1, ASAP1, NPLOC4,
KRT5, CCDC50, BRAP, RUNX3, BAG5, RLN2, RPGRIP1L, KIR3DL1, ERRFI1, MERTK, ALOX15, CALCA, BCAR1, MCOLN1, LIMK1, MMP2, RER1, TGFBR1, SMAD5, MAGEA4, CASP9, ADAM17, DLX3, PURA, TNFRSF11B,
NR5A1, GRN, MIR145, PFKP, ACKR2, CTSK, HMGA1, PECAM1, PROZ, GSTP1, CTSD, RHD, LPAR3, APOA5, CRADD, IL2RA, APOBEC3G, NEDD9, MIR34A, E2F2, OXTR, PLAU, F3, MBNL1, NOTCH1,
MIR302A, PLG, SOST, VIM, ELANE, KCNJ2, ABCG5, PLCB3, IL7R, CD22, CHRNA6, EEF1A2, SCN5A, EFNB1, TLR9, DTNBP1, MIR181C, DUSP1, ZNF331, ERG, SOCS1, GOLM2, JAK1, EBAG9, CRLF3,
SLC2A4, CCL11, CDC42, FOXD2, APBB1, ZNF436, CCN2, WASF3, PCNA, PLK1, SH3BP4, GRB10, EGF, LRP1B, FKBP5, UBP1, MSLN, ABCG8, IFNGR2, TFF2, TNPO1, GNAQ, FGFR1, RNF11, DPP6,
SSTR5, F5, CX3CR1, DRD1, HCK, CCNG2, PTPRJ, FADD, ADAMTS5, ARHGEF1, FGFR4, FLT4, KCNQ1, MOB2, HMOX1, MAOB, TRPV5, PCGF2, IGFBP2, ZFP36, CDKN2A, ADAMTS15, CNN1, VPS4B, DLL4,
MAP3K14, FAS, ESRRA, SMURF1, VLDLR, MRC1, HMBOX1, BAP1, PTPN22, TBX21, CDC73, RNF4, STAT6, KLF5, YWHAE, DIO2, ZNF383, WNT10B, LEF1, MIR494, PROCR, MIR134, ABCG2, F2R, ENO2,
KLRC1, DEFB4A, TYMP, NFATC2IP, SELL, PAWR, MIR375, GH1, AKAP12, CCNT1, DUSP16, SIGLEC6, VAV1, IRF2BP2, FTMT, PCYT2, GSTM1, CLEC16A, YWHAQ, ADCY6, STK40, UGT2B7, MAPK7, ALCAM, DDB2,
PRDM2, FOS, CXCL14, MC1R, LTF, PALB2, MARK4, ICAM1, DCN, SNAI2, PCMT1, DDC, IKZF3, VMP1, TOLLIP, AHSG, NFATC1, TBC1D10C, HES1, CREBBP, ARL6IP5, FABP4, HCRT, NPR2, APOF,
RELB, IL2, DGKZ, NELFB, FHIT, SP3, PROC, ZNF350, MIR199B, PRPF31, SLIT1, USP8, WNT4, MIR181B1, SSTR2, DELEC1, PDK2, SLC6A12, ADRB3, POU5F1, NLK, BDNF, NR1D1, HOMER3, AMOT,
NUCB1, RCAN2, SMC1A, USP4, CTBP2, LAMP2, RORA, FST, LDLR, NFKBIZ, PGA3, CRNN, ITGB1, ESR1, UBASH3B, PRDM16, RN7SK, SPDEF, S100A4, MEN1, FOXO1, TFAP2A, FSTL3, ITPR1, ROCK1,
STAT1, NR2C1, ZBTB17, SOX10, ATG4B, CFH, EN1, TP53, NCR2, OSBPL9, MME, MIR26A1, IRF1, HNRNPA1, VEGFA, ERBB2, IAPP, FFAR1, MIR29B1, ARMS2, ASF1A, MSI1, PYGM, GP6, LRIG3,
SNCG, CHRNA7, NHERF2, LY96, CRYGD, EPHA2, FTO, NFE2L2, HGF, BCCIP, ACTN1, NOX4, CTRC, GNB1L, CAPNS1, DDIT4, MSH6, RETNLB, RNF125, MTR, LRSAM1, SYVN1, SLC12A7, NPM1, NAPSA,
GALR3, MYOD1, IL33, LRP6, ARHGAP26, SLC2A1, IL15, DKK1, IQGAP1, PAAF1, CD44, TLR5, PIWIL2, PDCD1, LCP2, MIR17HG, SKI, CASP3, PROX1, PIN1, MIR125B2, POMC, PDIA2, ROGDI, MIR20A,
LRRK2, MXI1, MIR29B2, RAB21, PIK3C3, CDK4, CTLA4, ALK, WAS, ATR, PSME3, YY2, KISS1, PAX6, BIN1, RIN3, IGF1, RASSF5, RAD23A, CENPF, TCF7L2, PREX2, IL20, ARNT, AMPD1,
FZD6, STK11IP, SF3A1, MIR106A, PRF1, APP, CYP19A1, ITGAX, MGMT, TXNRD1, DLX4, DDX53, MIR363, HPSE, PAX7, NEWENTRY, CA9, ATP1A2, TFAM, ZNF224, BLMH, TXN, GSTT1, PRKCD, IL5,
CALB1, SCGB2A2, CHMP4B, MIR30C1, RHOA, TERT, GPR132, DOK2, ADCYAP1, ULK1, TNNI3, DVL3, HMOX2, BUB1B, AGER, TM4SF1, MFGE8, ASCL2, EZR, PARP6, MBL2, COXFA4L3, NR2C2, DLG5, CD27,
ERCC1, DERL1, NPPA, DDR1, PRKACA, LHB, P2RX3, TTF1, TCF3, FAF1, CXCR2, SRSF1, PDYN, DRD2, WFS1, NEU1, OTUD5, MIR137, TRIM29, DNAJB6, SLC29A1, TNIP2, MICA, CDK5RAP3, ATF7,
MAPK8IP1, TYMS, CAMP, VHL, CD34, CD72, HTR2B, WLS, OCLN, KIR2DS3, DCBLD2, TNFRSF18, ENPP2, GLA, IFNA1, EAF2, BMI1, TAC3, EMB, MAP3K11, MBNL2, VRK1, GADD45A, WNT5B, RIGI,
IGLV@, HNRNPK, CETP, CD63, CD74, AGO2, FAR1, HSPB8, PDGFRA, THRB, BLACAT1, ERBB4, SOCS4, ALDH2, ITGAM, NUCLEOLIN, RABL6, CDK14, ZNF703, NOS2, HSP90B1, SLC29A2, DRAP1, MAPK15, MPO,
PAPPA, PADI4, MKI67, PCF11, GNAI1, TUBB3, NPPB, KRT19, SMAD6, SOS1, IL19, RXFP2, HMGA2, RBCK1, TSHB, CHRNA4, USP12, BMAL2, JUND, VPS4A, CD24, GPNMB, TSC1, GABRA2, CYP24A1,
SLC9A1, ELK1, ESR2, TPO, SNX1, RPS6KA1, AVPR2, RBFOX2, BCL6, FLNA, FGF21, DAOA, ANPEP, FGF2, LTBP2, RIPK2, HDAC2, EGFR, REN, DPYD, MIR329-1, PSMD5, EEF1A1, NEDD4L, PTPRB,
PHLDA1, MCRS1, LIN28A, OTC, SFN, MIR320A, SKIL, CLDN5, COMT, RCAN3, LOXL4, TP53BP1, VTCN1, PTTG1IP, CDK5R1, CYBB, SIGLEC7, DRD3, USP7, MIR100, SOCS3, FCER1A, SLC11A1, MMP10, MTDH,
KCNE1, WT1, CRHR1, CYP21A2, PDZRN3, G3BP2, BMP6, MMP3, GALNT12, NFKBIA, XRCC5, SLA2, FOXD3, KRAS, ARHGDIA, TEK, ELN, JUP, CXCR4, FABP3, PRNP, IDO2, CNR1, BAALC, TPH2,
GRK3, LARP7, WNT3A, HOXB13, ATF2, FBXL5, AXL, MIR21, DYRK1A, ATAD3A, CSF3, FGF23, OTX2, FUT4, SPRY2, PTEN, UBC, ZNF217, MAOA, MX1, SREBF1, SNAP23, TRB, PENK, MIR30A,
INHBA, MIR325, CRTC1, MIR9-1, ZNF24, MIR338, MYO5B, PPP1R10, PDCD4, HK2, PRKCZ, TREM1, CHMP3, MAPK3, FBXO7, SOX11, CYP51A1, STUB1, TRIB3, CCL3, SFRP1, TRIM38, INSL3, MDM4, CHGA,
NF1, PXN, P2RX7, LPAR5, RETN, SLC52A1, ZC3H12A, NEK2, PRKAA2, SPRED2, POLA1, CYP2D6, QKI, MAPK1, SQSTM1, LGALS7, EEA1, CCR5, CENPS, IFNB1, MS4A1, MSX1, SMN2, PSMC3, GREM1,
NME2, CBLB, CASP12, MIR24-1, SGO1, MMP1, KCNA5, TRH, EDNRA, MIR205, SIRT3, BARD1, WNT2, PRKCG, NCOA3, RGS16, EGR2, EPAS1, MUC1, TNFRSF11A, FCRL2, HLA-DRB1, MTBP, CAND1, YAP1,
HMGB1, FASLG, TRIB1, SGCA, CREB3, S100A8, HTRA1, EWSR1, GBA1, LHX8, BDKRB1, ADIPOQ, CHD7, GNA13, GATA1, MIR33B, BTK, GLIS2, TNIP3, SNCB, WNT1, CD83, IL22, USP3, GPC3,
CCNE1, EPCAM, FTH1, RYR1, IGF2BP3, HNRNPA3, IKBKG, MIR326, MYOC, ACP1, GZMA, MTNR1A, PPP1R9B, IDO1, ZFAND6, SPP1, MIR34C, SLC28A1, ITGB3BP, IRAK2, MICAL1, UIMC1, BCL2L12, PRKAR1A, HACD1,
HP, ABCA1, OPRL1, CEBPA, KRT6B, SIK2, LETMD1, IFRD1, MIR124-3, ARHGEF7, HOXA13, ALDH5A1, CDK1, FMR1, FGG, SP1, ETS1, MIF, STAP2, PTCH1, CD38, CD79A, TLE3, SLC40A1, BECN1,
SALL4, TCIRG1, MBD2, IL6, VPS28, ID3, DNMT3A, OLA1, BTG1, CD163, TYR, ENC1, IL10, BIRC8, F2, RPL22, IRF5, IL10RA, POLD3, SNAP29, GTSE1, IGFBP6, HOXA10, GDE1, KLK3,
IRAK1, LRP5, CDO1, ARID1A, OAS1, BNIP3, EFNA1, CTAG1B, SUFU, LY6E, BST2, ALAD, ACVR2B, CALB2, RAB11A, GNA12, ITCH, ZAP70, CGA, SIRPA, PPP2CA, CYLD, KLRD1, PIAS1, GADD45GIP1,
SPATS1, WDR26, HNF4A, HOXD13, CLOCK, ITGAL, WAPL, CHD6, TIMP1, SH2D1A, RHOB, STK4, UCHL1, PRKD3, SMAD7, ABL1, CITED2, IL32, HDAC3, STK11, SRGAP3, ZNF420, SMAD9, STIL, B2M,
HRAS, THBS1, EDN1, LOX, FGFR2, BBC3, UBE2T, WNT5A, SOD1, G3BP1, MAP3K12, SET, IL1RAP, MAP3K5, IGHV3-21, CRK, AMER2, SLC52A2, MADD, TFPI2, SST, NOD2, RUNX2, MUC5AC, DNMT1,
SDHC, ATP2A2, AHRR, MYH7, TLR2, SELP, SHANK2, OPTN, ARHGDIB, IGF2BP2, SEPTIN7, RXFP1, TAP1, SUV39H1, RASGRF1, IL3, AQP9, BMP4, KLF2, TFDP1, APOA1, RNF168, TGFB1I1, YWHAG, CD2,
LASP1, MUTYH, GSK3B, HIPK1, PLAUR, DHFR, RAN, RND3, KLF15, CCR2, PTP4A1, PEPD, SARM1, SAMHD1, PHLPP2, SRC, LAT2, CBL, IL18, CHEK1, PKP2, STING1, MIR221, RAF1, PPM1D,
SPARC, MIR342, EPB41L3, TNFRSF14, CXCL13, CD300LF, PRKRA, TNF, CFLAR, PDE4D, RGMB, PAGR1, ID2, ITPKC, DUSP6, CBX7, IGHD3-3, PRKCA, CDKN1B, MIR203A, FRS3, MIR22, RARA, TLR7, S100A9,
RXRA, NOD1, LIF, PIWIL1, TCF7, NR2E3, GMFG, RPL23, HDGF, CHUK, HHEX, ATP6V1B1, KCNMA1, MIR199A1, ANKK1, CDAN1, SLC30A1, NAPA, KEAP1, CD68, PGR, BCR, DICER1, GJA1, ITGA5,
DKK4, YBX1, RHO, IL1A, COL6A2, ACE, PIK3C2B, ETV4, APOM, ATF1, PDCD6IP, MIR128-1, CDH1, SUMO4, CCL3L1, GSK3A, FLI1, PGK1, TAP2, IL12B, MIR218-1, TP63, DUSP4, PROKR2, IRF6,
KAT5, TPD52, AXIN1, MIR182, MKNK1, RPS19, GHRL, RORC, NLRP3, CD81, OTUD7B, ABCD2, ALOX15B, GATA6, TSPAN6, UFD1, CTNNB1
